Curated Gene Ontology annotations of one organism
Evidence codes: EXP inferred from experiment

bacterial microcompartment (cellular component, GO:0031469)
- Hoch_5816 (Bacterial microcompartment protein trimer-2): located in, EXP PMID:30833088; located in, EXP PMID:28642439; located in, EXP PMID:24631000
- Hoch_5814 (Bacterial microcompartment shell vertex protein): located in, EXP PMID:28642439; located in, EXP PMID:30833088; located in, EXP PMID:24631000
- Hoch_3341 (Bacterial microcompartment protein trimer-3): located in, EXP PMID:24631000; located in, EXP PMID:30833088; located in, EXP PMID:28642439
- Hoch_5815 (Bacterial microcompartment protein homohexamer): located in, EXP PMID:30833088; located in, EXP PMID:24631000; located in, EXP PMID:30901520
- Hoch_5812 (Bacterial microcompartment protein trimer-1): located in, EXP PMID:24631000; located in, EXP PMID:31075444; located in, EXP PMID:30833088

encapsulin nanocompartment (cellular component, GO:0140737)
- Hoch_3837 (Type 1 encapsulin shell protein): located in, EXP PMID:35080974
- fer (Encapsulated ferritin-like protein): located in, EXP PMID:35080974

ferroxidase activity (molecular function, GO:0004322)
- fer: enables, EXP PMID:30837306; enables, EXP PMID:35080974

Organism: Haliangium ochraceum DSM 14365
